Organism: Homo sapiens
Source: GenCC gene-disease validity submissions

Genes (1):
- SYCP3 (synaptonemal complex protein 3): limited (autosomal dominant, Ambry Genetics)

Disease: spermatogenic failure 4
Identifier: MONDO:0010052
